# cellular response to interleukin-1

Organism: Rattus norvegicus
Source: Gene Ontology annotations
Aspect: biological process
Evidence codes: IDA direct assay; IEA electronic annotation; IEP expression pattern; IMP mutant phenotype; ISO sequence orthology; ISS sequence or structural similarity

Any process that results in a change in state or activity of a cell (in terms of movement, secretion, enzyme production, gene expression, etc.) as a result of an interleukin-1 stimulus.

Genes annotated directly (67):
- Nos2 (nitric oxide synthase 2): involved in, IEP PMID:22001142
- Mapk9 (mitogen-activated protein kinase 9): involved in, IEP PMID:9513050
- Fas (Fas cell surface death receptor): involved in, IEP PMID:10678925
- Pawr (pro-apoptotic WT1 regulator): involved in, IEP PMID:23775412
- Bmi1 (BMI1 proto-oncogene, polycomb ring finger): involved in, IEP PMID:22706317
- Cebpb (CCAAT/enhancer binding protein beta): involved in, IDA PMID:18405661
- Actr3 (actin related protein 3): involved in, IEP PMID:21191089
- Rbmxl1 (Rbmx like 1): involved in, ISS
- Mapk8 (mitogen-activated protein kinase 8): involved in, IEP PMID:9513050
- Hspa9 (heat shock protein family A (Hsp70) member 9): involved in, IEP PMID:15621568
- Mmp9 (matrix metallopeptidase 9): involved in, IEP PMID:16046515; IEP PMID:20145375; IEA
- Ptger3 (prostaglandin E receptor 3): involved in, IEP PMID:16405508
- Aqp4 (aquaporin 4): involved in, IEP PMID:22449442
- Myc (MYC proto-oncogene, bHLH transcription factor): involved in, IEP PMID:22706317
- Nfkb1 (nuclear factor kappa B subunit 1): involved in, IDA PMID:17726227
- Inhbb (inhibin subunit beta B): involved in, IEP PMID:15817831
- Icam1 (intercellular adhesion molecule 1): involved in, IEP PMID:20643106
- Hes1 (hes family bHLH transcription factor 1): involved in, IEP PMID:23589286
- Fn1 (fibronectin 1): involved in, IMP PMID:12679595
- Psmb9 (proteasome 20S subunit beta 9): involved in, IEP PMID:22612225
- Smpd3 (sphingomyelin phosphodiesterase 3): involved in, IEP PMID:17693623
- Nox1 (NADPH oxidase 1): involved in, IEP PMID:26682942
- Akap12 (A-kinase anchoring protein 12): involved in, IEP PMID:20454828
- Mmp3 (matrix metallopeptidase 3): involved in, IEP PMID:16046515
- Chi3l1 (chitinase 3 like 1): involved in, IEP PMID:16234240
- Ep300 (EP300 lysine acetyltransferase): involved in, IMP PMID:18315570
- AABR07054614.1: involved in, IEA
- Fgb (fibrinogen beta chain): involved in, IEP PMID:17521427
- Pck1 (phosphoenolpyruvate carboxykinase 1): involved in, IEP PMID:18335579
- Il17a (interleukin 17A): acts upstream of or within, ISO
- Il6 (interleukin 6): acts upstream of or within, ISO | involved in, IEP PMID:2121800; IEA
- Cd40 (CD40 molecule): involved in, IEP PMID:10403401
- Serpine1 (serpin family E member 1): involved in, IDA PMID:9420877
- Klf2 (KLF transcription factor 2): involved in, IEP PMID:18406357
- Otub1 (OTU deubiquitinase, ubiquitin aldehyde binding 1): involved in, IEP PMID:22279542
- Lcn2 (lipocalin 2): involved in, IEP PMID:19329498; IEP PMID:22249220
- Bcl2l1 (Bcl2-like 1): involved in, IEP PMID:20798690
- Cxcl2 (C-X-C motif chemokine ligand 2): involved in, IEP PMID:16239643
- Cyp11a1 (cytochrome P450, family 11, subfamily a, polypeptide 1): involved in, IEP PMID:9397943; IEP PMID:9582502
- Camp (cathelicidin antimicrobial peptide): involved in, IEP PMID:19879657; IEP PMID:26527065
- Xdh (xanthine dehydrogenase): involved in, IEP PMID:12653206
- Igfals (insulin-like growth factor binding protein, acid labile subunit): involved in, IEP PMID:9473516
- Abcc2 (ATP binding cassette subfamily C member 2): involved in, IEP PMID:20702406
- Vldlr (very low density lipoprotein receptor): involved in, IEP PMID:16376325
- Hif1a (hypoxia inducible factor 1 subunit alpha): involved in, IEP PMID:12101082; ISO
- Apoe (apolipoprotein E): involved in, IEP PMID:22171672
- Yy1 (YY1 transcription factor): involved in, IDA PMID:10860774
- Cfl1 (cofilin 1): involved in, IDA PMID:24760020
- Epha3 (Eph receptor A3): involved in, IEP PMID:9458884
- Mmp2 (matrix metallopeptidase 2): involved in, IEP PMID:16046515; IEP PMID:20371087; IEA
- Nox4 (NADPH oxidase 4): involved in, IEP PMID:26682942
- Hmgb1 (high mobility group box 1): involved in, IEP PMID:16354107
- Edn1 (endothelin 1): involved in, IEP PMID:20512083
- Pdgfra (platelet derived growth factor receptor alpha): involved in, IEP PMID:7546776
- Kmo (kynurenine 3-monooxygenase): involved in, IEP PMID:25675848
- Tfpi (tissue factor pathway inhibitor): involved in, IEP PMID:11816723
- Fgg (fibrinogen gamma chain): involved in, IEP PMID:11071643
- Cd47 (Cd47 molecule): involved in, IMP (occurs in brain microvascular endothelial cell) PMID:12023387
- Mmp1 (matrix metallopeptidase 1): involved in, IEP PMID:22410640
- Sirpa (signal-regulatory protein alpha): involved in, IMP (occurs in monocyte) PMID:12023387
- Rora (RAR-related orphan receptor A): acts upstream of or within, ISO
- Ccl2 (C-C motif chemokine ligand 2): involved in, IEP PMID:14512159; IEA; ISO
- Epas1 (endothelial PAS domain protein 1): involved in, IEP PMID:12099714
- Ppp4c (protein phosphatase 4, catalytic subunit): involved in, IEP PMID:16830232
- Bysl (bystin-like): involved in, IEP PMID:15305856
- Serpina3n (serpin family A member 3N): involved in, IEP PMID:10547273
- P2ry2 (purinergic receptor P2Y2): involved in, IEP PMID:19317852

Genes annotated directly: involved in, ISS; ISO (6):
Dab2ip, Hyal1, Hyal2, Nr1d1, Ptgis, Usp10

Genes annotated directly: involved in, ISO (18):
Acod1, Adamts7, Cactin, Ccl3, Ccl5, Gbp1, Gbp2, Gbp3, Hyal3, Map2k7, Mapk13, Muc19, Muc2, Nkx3-1, Rbmx, Rela, Sfrp1, Tank

Genes annotated directly: involved in, IEA; ISO (7):
- Pycard (PYD and CARD domain containing)
- Mapk11 (mitogen-activated protein kinase 11)
- Sox9 (SRY-box transcription factor 9)
- Has2 (hyaluronan synthase 2)
- Ankrd1 (ankyrin repeat domain 1)
- Adamts12 (ADAM metallopeptidase with thrombospondin type 1 motif, 12)
- Mylk3 (myosin light chain kinase 3)

Further genes annotated to more specific terms (21):
- Tnip2 (TNFAIP3 interacting protein 2)
- Map3k7 (mitogen activated protein kinase kinase kinase 7)
- St18 (ST18 C2H2C-type zinc finger transcription factor)
- Rps6ka5 (ribosomal protein S6 kinase A5)
- Irak1 (interleukin-1 receptor-associated kinase 1)
- Rps6ka4 (ribosomal protein S6 kinase A4)
- Irak4 (interleukin-1 receptor-associated kinase 4)
- Traf6 (TNF receptor associated factor 6)
- Irak2 (interleukin-1 receptor-associated kinase 2)
- Il1r1 (interleukin 1 receptor type 1)
- Plcb1 (phospholipase C beta 1)
- Il1rap (interleukin 1 receptor accessory protein)
- Myd88 (MYD88, innate immune signal transduction adaptor)
- Egr1 (early growth response 1)
- Nfkbia (NFKB inhibitor alpha)
- Tollip (toll interacting protein)
- Mapk3 (mitogen activated protein kinase 3)
- Il1b (interleukin 1 beta)
- Mir146a (microRNA 146a)
- Ikbkb (inhibitor of nuclear factor kappa B kinase subunit beta)
- Irak3 (interleukin-1 receptor-associated kinase 3)

Identifier: GO:0071347
Synonyms: cellular response to IL-1
Parent terms: is a response to interleukin-1; is a cellular response to cytokine stimulus
Child terms with annotated genes: interleukin-1-mediated signaling pathway (22)
